Organism: Homo sapiens
Source: miEAA, GO Annotations indirect mature

microRNAs (89):
- hsa-let-7a-5p
- hsa-let-7b-5p
- hsa-let-7c-5p
- hsa-let-7d-5p
- hsa-let-7e-5p
- hsa-let-7f-5p
- hsa-let-7g-5p
- hsa-let-7i-5p
- hsa-miR-1236-3p
- hsa-miR-124-3p
- hsa-miR-1269a
- hsa-miR-1269b
- hsa-miR-127-5p
- hsa-miR-1304-5p
- hsa-miR-150-5p
- hsa-miR-186-5p
- hsa-miR-197-3p
- hsa-miR-19a-3p
- hsa-miR-19b-3p
- hsa-miR-202-3p
- hsa-miR-26b-5p
- hsa-miR-3119
- hsa-miR-3121-5p
- hsa-miR-3127-3p
- hsa-miR-3130-3p
- hsa-miR-3156-3p
- hsa-miR-3183
- hsa-miR-3613-3p
- hsa-miR-3658
- hsa-miR-3678-5p
- hsa-miR-375-3p
- hsa-miR-3928-5p
- hsa-miR-4264
- hsa-miR-4279
- hsa-miR-4301
- hsa-miR-4458
- hsa-miR-4500
- hsa-miR-4520-2-3p
- hsa-miR-4529-3p
- hsa-miR-4659a-3p
- hsa-miR-4659b-3p
- hsa-miR-4691-5p
- hsa-miR-4704-3p
- hsa-miR-4717-5p
- hsa-miR-4723-3p
- hsa-miR-4753-3p
- hsa-miR-4753-5p
- hsa-miR-4768-5p
- hsa-miR-4778-3p
- hsa-miR-4793-3p
- hsa-miR-4797-3p
- hsa-miR-5009-5p
- hsa-miR-501-5p
- hsa-miR-502-5p
- hsa-miR-5088-3p
- hsa-miR-511-5p
- hsa-miR-532-3p
- hsa-miR-548c-3p
- hsa-miR-548m
- hsa-miR-549a-3p
- hsa-miR-551b-5p
- hsa-miR-627-3p
- hsa-miR-629-3p
- hsa-miR-6515-3p
- hsa-miR-6516-3p
- hsa-miR-6749-3p
- hsa-miR-6756-3p
- hsa-miR-6758-3p
- hsa-miR-6768-3p
- hsa-miR-6769b-3p
- hsa-miR-6777-3p
- hsa-miR-6780a-3p
- hsa-miR-6792-3p
- hsa-miR-6806-3p
- hsa-miR-6809-3p
- hsa-miR-6817-3p
- hsa-miR-6830-3p
- hsa-miR-6833-3p
- hsa-miR-6873-3p
- hsa-miR-6875-3p
- hsa-miR-6881-3p
- hsa-miR-7110-3p
- hsa-miR-7111-3p
- hsa-miR-7850-5p
- hsa-miR-8058
- hsa-miR-892b
- hsa-miR-9-5p
- hsa-miR-942-5p
- hsa-miR-98-5p

microRNA set: adipokinetic hormone receptor activity (GO:0097003)
